oligodendrocyte cell fate specification
Sus scrofa, Gene Ontology annotations

The process in which a cell becomes capable of differentiating autonomously into an oligodendrocyte in an environment that is neutral with respect to the developmental pathway. Upon specification, the cell fate can be reversed.

Identifier: GO:0021778
Parent terms: is a glial cell fate specification; part of oligodendrocyte cell fate commitment
Aspect: biological process
Evidence codes: IEA electronic annotation

Genes annotated directly (1):
- OLIG2 (oligodendrocyte transcription factor 2): involved in, IEA
